# Lymphocyte cells, Blood

Organism: Homo sapiens
Source: singleCellBase
Tissue: Blood

Markers, PMID 29296884 (4):
GNLY, GZMB, IL-7R, LT-beta

Markers, PMID 30742126 (1):
PTPRC

Markers, PMID 30742126 (2):
IL7R, CD45RA

Markers, PMID 30742126 (1):
CD45RO

Markers, PMID 30742126 (3):
CD69, CD25, CD38

Markers, PMID 31263279 (8):
BCL11B, CRLF2, IL13, IL17RB, IL33R, KLRG1, PTGDR2, RORA

Markers, PMID 31263279 (7):
NFIL3, AHR, CSF2, IL23R, TNF, RORC, IL1R1

Markers, PMID 31610612 (4):
- IL7R (interleukin 7 receptor)
- MME (membrane metalloendopeptidase)
- LY9 (lymphocyte antigen 9)
- SLAMF7 (SLAM family member 7)

Markers, PMID 31610612 (3):
- CD34 (CD34 molecule)
- CD38 (CD38 molecule)
- CD45RA

Markers, PMID 31610612 (3):
CD34, CD38, CD45RA

Markers, PMID 31610612 (3):
- CD45RA
- CD34 (CD34 molecule)
- CD38 (CD38 molecule)

Markers, PMID 31610612 (3):
- CD45RA
- CD38 (CD38 molecule)
- CD34 (CD34 molecule)

Markers, PMID 31610612 (3):
CD34 CD38 CD45RA

Markers, PMID 31610612 (3):
CD38, CD34, CD45RA

Markers, PMID 31974170 (1):
CD3

Markers, PMID 32386542 (5):
- CD22 (CD22 molecule)
- IGHD (immunoglobulin heavy constant delta)
- JCHAIN (joining chain of multimeric IgA and IgM)
- LTB (lymphotoxin beta)
- VPREB1 (V-set pre-B cell surrogate light chain 1)

Subtypes: ILC1; Leukocyte; TN and TSCM; TCM and TEM; ILC2; ILC3; Common lymphoid; Lymphoid-primed multipotentprogenitors(lmpp); Lymphocytes
Papers: Changes in bone marrow innate lymphoid cell subsets in monoclonal gammopathy:target for IMiD therapy | Proliferation tracing with single-cell mass cytometry optimizes generation of stem cell memory-like T cells | c-Kit-positive ILC2s exhibit an ILC3-like signature that may contribute to IL-17-mediated pathologies | Molecular heterogeneity unravelled by single-celltranscriptomics in patients with essential thrombocythaemia | Monocytic Subclones Confer Resistance to Venetoclax-Based Therapy in Patients with Acute Myeloid Leukemia
